proline transport
Canis lupus familiaris, Gene Ontology annotations

The directed movement of proline, pyrrolidine-2-carboxylic acid, into, out of or within a cell, or between cells, by means of some agent such as a transporter or pore.

Identifier: GO:0015824
Parent terms: is a neutral amino acid transport; is a L-amino acid transport
Child terms with annotated genes: L-proline transmembrane transport (1)
Aspect: biological process
Evidence codes: IBA biological aspect of ancestor; IEA electronic annotation

Genes annotated directly (2):
- SLC6A7 (solute carrier family 6 member 7): involved in, IBA; IEA
- SLC6A17 (solute carrier family 6 member 17): involved in, IBA; IEA

Genes annotated directly: involved in, IEA (7):
SLC1A4, SLC36A4, SLC38A2, SLC3A2, SLC6A15, SLC6A20, SLC7A5
